CDKN2AIP (Homo sapiens): relations recorded in curated interaction databases

CDKN2AIP interacts with ABT1 (BioGRID) [PMID 33961781]; ADD1 (IntAct/BioGRID) [PMID 26496610]; AKAP11 (BioGRID) [PMID 33961781]; APOBEC3C (BioGRID) [PMID 33961781]; ARPC4 (IntAct/BioGRID) [PMID 26496610]; ATG16L1 (BioGRID) [PMID 30196744]; ATP5PO (IntAct/BioGRID) [PMID 30021884]; BARD1 (BioGRID) [PMID 22990118]; BLK (BioGRID) [PMID 33961781]; BRCA1 (BioGRID) [PMID 22990118]; BRD4 (BioGRID) [PMID 32416067]; BUB1 (IntAct/BioGRID) [PMID 26496610]; CCL3 (BioGRID) [PMID 33961781]; CDC5L (IntAct/BioGRID) [PMID 20467437]; CDKN2A (DIP/BioGRID/HPRD) [PMID 12154087, 12581788, 17460193]; CELF1 (BioGRID) [PMID 29395067]; CHAC2 (IntAct/BioGRID) [PMID 26496610]; CLP1 (BioGRID) [PMID 33961781]; COL1A2 (IntAct/BioGRID) [PMID 26496610]; CSN1S1 (IntAct/BioGRID) [PMID 28514442]; CUL3 (IntAct/BioGRID) [PMID 21145461]; DDX21 (BioGRID) [PMID 33961781]; DHX58 (IntAct/BioGRID) [PMID 21903422]; E2F4 (BioGRID) [PMID 33961781]; ECPAS (BioGRID) [PMID 26344197].
CDKN2AIP interacts with ELAVL1 (BioGRID) [PMID 29395067]; ELAVL2 (IntAct/BioGRID) [PMID 28514442, 33961781]; ENG (IntAct/BioGRID) [PMID 31540324]; EPHX1 (BioGRID) [PMID 22939629]; ESR1 (IntAct/BioGRID) [PMID 31527615]; ESR2 (BioGRID) [PMID 29509190]; FAF2 (BioGRID) [PMID 26389662]; FAM120A (BioGRID) [PMID 33961781]; FANCM (IntAct/BioGRID) [PMID 26496610]; FGF3 (IntAct/BioGRID) [PMID 28514442]; FMR1 (IntAct) [PMID 32525608]; FTO (BioGRID) [PMID 33961781]; GATA4 (BioGRID) [PMID 35182466]; GGH (BioGRID) [PMID 22939629]; H1-4 (BioGRID) [PMID 33961781]; H2AC11 (BioGRID) [PMID 33961781]; H2AC13 (BioGRID) [PMID 33961781]; H2AC15 (BioGRID) [PMID 33961781]; H2AC16 (BioGRID) [PMID 33961781]; H2AC17 (BioGRID) [PMID 33961781]; HDAC2 (BioGRID) [PMID 30737378]; HIVEP1 (IntAct/BioGRID) [PMID 26496610]; HNRNPA1 (BioGRID) [PMID 25324306, 34079125]; HNRNPDL (IntAct/BioGRID) [PMID 26186194, 28514442, 33961781]; HNRNPF (IntAct/BioGRID) [PMID 28514442].
CDKN2AIP interacts with HNRNPU (IntAct/BioGRID) [PMID 26496610]; HNRNPUL2 (BioGRID) [PMID 33961781]; HSPA5 (IntAct/BioGRID) [PMID 26496610]; HSPD1 (IntAct/BioGRID) [PMID 26496610]; IFT88 (IntAct/BioGRID) [PMID 26496610]; INS (BioGRID) [PMID 32457219]; KCTD10 (BioGRID) [PMID 31280863]; KIF14 (BioGRID) [PMID 31586073]; KPNA1 (IntAct/BioGRID) [PMID 26496610, 33961781, 35271311]; LIN28A (BioGRID) [PMID 33961781]; MACROH2A2 (IntAct/BioGRID) [PMID 28514442, 33961781]; MAGEB10 (IntAct/BioGRID) [PMID 28514442]; MAGEB2 (BioGRID) [PMID 33961781]; MATR3 (BioGRID) [PMID 29884807]; MDC1 (BioGRID) [PMID 22990118]; MDM2 (BioGRID) [PMID 17460193, 18292944]; MID1 (BioGRID) [PMID 33961781]; MID2 (IntAct/BioGRID) [PMID 26496610]; MOB3C (BioGRID) [PMID 37536630]; MRPS23 (BioGRID) [PMID 33961781]; MRPS33 (IntAct/BioGRID) [PMID 26496610]; MTERF3 (BioGRID) [PMID 33961781]; MYC (BioGRID) [PMID 35013218]; MYCN (BioGRID) [PMID 35013218]; NAA40 (BioGRID) [PMID 33916271].
CDKN2AIP interacts with NEIL3 (IntAct/BioGRID) [PMID 26496610]; NR2C2 (BioGRID) [PMID 30463901]; NUDCD2 (BioGRID) [PMID 32665550]; NUP43 (BioGRID) [PMID 37689310]; PABPN1L (BioGRID) [PMID 33961781]; PAIP1 (BioGRID) [PMID 33961781]; PAK2 (IntAct/BioGRID) [PMID 26496610]; PARP1 (BioGRID) [PMID 35013556]; PCF11 (IntAct/BioGRID) [PMID 26496610, 33961781]; PDCD11 (BioGRID) [PMID 33961781]; PLEKHA4 (BioGRID) [PMID 31091453]; POLR2I (IntAct/BioGRID) [PMID 26496610]; PRKACB (BioGRID) [PMID 33961781]; PRKN (BioGRID) [PMID 35256949]; PRKRA (BioGRID) [PMID 33961781]; PRMT1 (BioGRID) [PMID 34728620]; PRR3 (BioGRID) [PMID 33961781]; PTPRF (IntAct/BioGRID) [PMID 26496610]; PURG (BioGRID) [PMID 33961781]; RAD21 (BioGRID) [PMID 22145905]; RBM45 (BioGRID) [PMID 33961781]; RBMS2 (BioGRID) [PMID 33961781]; RNF113A (BioGRID) [PMID 35819319]; RPA1 (BioGRID) [PMID 24332808]; RPA2 (BioGRID) [PMID 24332808].
CDKN2AIP interacts with RPA3 (BioGRID) [PMID 24332808]; RPL13 (BioGRID) [PMID 33961781]; RPL28 (BioGRID) [PMID 33961781]; RPL3 (BioGRID) [PMID 33961781]; RPS11 (BioGRID) [PMID 35271311]; RUNX1 (BioGRID) [PMID 28533407]; S100B (BioGRID) [PMID 33961781]; SART3 (IntAct/BioGRID) [PMID 28514442]; SATB2 (BioGRID) [PMID 33961781]; SCARNA22 (BioGRID) [PMID 22751105]; SLC12A2 (IntAct/BioGRID) [PMID 26496610]; SNRNP40 (BioGRID) [PMID 37689310]; SNW1 (IntAct/BioGRID) [PMID 20467437]; SSU72 (IntAct/BioGRID) [PMID 27880917]; SUPV3L1 (BioGRID) [PMID 33961781]; TIPARP (BioGRID) [PMID 35439318]; TMED10 (IntAct/BioGRID) [PMID 26496610]; TP53 (BioGRID) [PMID 34795231]; TRIM67 (BioGRID) [PMID 36215168]; UTP25 (IntAct/BioGRID) [PMID 26496610]; VCP (BioGRID) [PMID 23383273]; WAPL (BioGRID) [PMID 33961781]; WDR5 (BioGRID) [PMID 33022573]; XPO1 (BioGRID) [PMID 26673895]; XRN2 (IntAct/BioGRID) [PMID 24778252, 26496610, 29395067, 33961781, 34591612].
CDKN2AIP interacts with ZC3H10 (BioGRID) [PMID 33961781]; ZNF574 (BioGRID) [PMID 33961781]; ZRANB1 (BioGRID) [PMID 35944360]; ZSCAN31 (IntAct/BioGRID) [PMID 28514442].